# Oculocerebrofacial syndrome, Kaufman type ORPHA:2707

Organism: Homo sapiens
Source: Enrichr library Orphanet Augmented 2021
Set type: genes associated with a disease
Resource: http://www.orphadata.org/

Genes (101):
- GOLGA3 (golgin A3)
- NPEPPS (aminopeptidase puromycin sensitive)
- VPS8 (VPS8 subunit of CORVET complex)
- PLEKHM1 (pleckstrin homology and RUN domain containing M1)
- CCDC92 (coiled-coil domain containing 92)
- EXOC7 (exocyst complex component 7)
- NCOA6 (nuclear receptor coactivator 6)
- VPS39 (VPS39 subunit of HOPS complex)
- LARP4B (La ribonucleoprotein 4B)
- FBH1 (F-box DNA helicase 1)
- CEP104 (centrosomal protein 104)
- TRIP12 (thyroid hormone receptor interactor 12)
- CLEC16A (C-type lectin domain containing 16A)
- NBR1 (NBR1 autophagy cargo receptor)
- WNK1 (WNK lysine deficient protein kinase 1)
- VPS53 (VPS53 subunit of GARP complex)
- CTDSP2 (CTD small phosphatase 2)
- R3HDM2 (R3H domain containing 2)
- ASH1L (ASH1 like histone lysine methyltransferase)
- ATXN2 (ataxin 2)
- CALCOCO1 (calcium binding and coiled-coil domain 1)
- SNX19 (sorting nexin 19)
- FYCO1 (FYVE and coiled-coil domain autophagy adaptor 1)
- MARF1 (meiosis regulator and mRNA stability factor 1)
- KATNIP (katanin interacting protein)
- RAB5B (RAB5B, member RAS oncogene family)
- MTMR3 (myotubularin related protein 3)
- ZBTB4 (zinc finger and BTB domain containing 4)
- ACAD10 (acyl-CoA dehydrogenase family member 10)
- ZFYVE26 (zinc finger FYVE-type containing 26)
- SMARCC2 (SWI/SNF related BAF chromatin remodeling complex subunit C2)
- MYO18A (myosin XVIIIA)
- ANKFY1 (ankyrin repeat and FYVE domain containing 1)
- DCAF5 (DDB1 and CUL4 associated factor 5)
- NUMA1 (nuclear mitotic apparatus protein 1)
- TRAK2 (trafficking kinesin protein 2)
- KIAA0319L (KIAA0319 like)
- ZZEF1 (zinc finger ZZ-type and EF-hand domain containing 1)
- STIM1 (stromal interaction molecule 1)
- KANSL3 (KAT8 regulatory NSL complex subunit 3)
- ADD1 (adducin 1)
- EPG5 (ectopic P-granules 5 autophagy tethering factor)
- ZSWIM8 (zinc finger SWIM-type containing 8)
- CLIP1 (CAP-Gly domain containing linker protein 1)
- CUX1 (cut like homeobox 1)
- TPCN1 (two pore segment channel 1)
- GOLGA1 (golgin A1)
- C6orf89 (chromosome 6 open reading frame 89)
- SNX29 (sorting nexin 29)
- PCYT1A (phosphate cytidylyltransferase 1A, choline)
- SLC35E2B (solute carrier family 35 member E2B)
- DCAF6 (DDB1 and CUL4 associated factor 6)
- VPS13D (vacuolar protein sorting 13 homolog D)
- WBP1L (WW domain binding protein 1 like)
- DIP2A (DIP2 acetate--CoA ligase A)
- EFCAB14 (EF-hand calcium binding domain 14)
- LRRC37A16P (leucine rich repeat containing 37 member A16, pseudogene)
- SZT2 (SZT2 subunit of KICSTOR complex)
- GBF1 (golgi brefeldin A resistant guanine nucleotide exchange factor 1)
- MLXIP (MLX interacting protein)
- SSH1 (slingshot protein phosphatase 1)
- SPG11 (SPG11 vesicle trafficking associated, spatacsin)
- RABGAP1 (RAB GTPase activating protein 1)
- TGOLN2 (trans-golgi network protein 2)
- GIT2 (GIT ArfGAP 2)
- TLN1 (talin 1)
- FKBP15 (FKBP prolyl isomerase family member 15)
- AGPAT3 (1-acylglycerol-3-phosphate O-acyltransferase 3)
- MAN2B2 (mannosidase alpha class 2B member 2)
- TMEM131 (transmembrane protein 131)
- TRAPPC9 (trafficking protein particle complex subunit 9)
- BSDC1 (BSD domain containing 1)
- TRIP11 (thyroid hormone receptor interactor 11)
- TRAPPC12 (trafficking protein particle complex subunit 12)
- FAM120B (family with sequence similarity 120 member B)
- CAMTA2 (calmodulin binding transcription activator 2)
- ATF7 (activating transcription factor 7)
- NIPAL3 (NIPA like domain containing 3)
- OSBPL2 (oxysterol binding protein like 2)
- ARHGAP1 (Rho GTPase activating protein 1)
- TBC1D20 (TBC1 domain family member 20)
- TOM1L2 (target of myb1 like 2 membrane trafficking protein)
- HGSNAT (heparan-alpha-glucosaminide N-acetyltransferase)
- INTS3 (integrator complex subunit 3)
- CHMP3 (charged multivesicular body protein 3)
- DCAF8 (DDB1 and CUL4 associated factor 8)
- SNX1 (sorting nexin 1)
- APPL2 (adaptor protein, phosphotyrosine interacting with PH domain and leucine zipper 2)
- DOP1B (DOP1 leucine zipper like protein B)
- COG1 (component of oligomeric golgi complex 1)
- SERINC3 (serine incorporator 3)
- MINDY1 (MINDY lysine 48 deubiquitinase 1)
- MTFR1L (mitochondrial fission regulator 1 like)
- UBE3B (ubiquitin protein ligase E3B)
- KCTD18 (potassium channel tetramerization domain containing 18)
- PHKB (phosphorylase kinase regulatory subunit beta)
- MAVS (mitochondrial antiviral signaling protein)
- VPS13B (vacuolar protein sorting 13 homolog B)
- TECPR2 (tectonin beta-propeller repeat containing 2)
- ZER1 (zyg-11 related cell cycle regulator)
- TBC1D5 (TBC1 domain family member 5)
